Organism: Rattus norvegicus
Source: Gene Ontology annotations
Aspect: molecular function
Evidence codes: IBA biological aspect of ancestor; IEA electronic annotation; ISO sequence orthology

Genes annotated directly (1):
- Slc5a10 (solute carrier family 5 member 10): enables, IBA; IEA; ISO

GO term: mannose:sodium symporter activity
Enables the transfer of a solute or solutes from one side of a membrane to the other according to the reaction: D-mannose(out) + Na+(out) = D-mannose(in) + Na+(in).
Identifier: GO:0140929
Parent terms: is a carbohydrate:monoatomic cation symporter activity; is a solute:sodium symporter activity; is a mannose transmembrane transporter activity
